hyperlipoproteinemia type III
Xenopus tropicalis, Alliance of Genome Resources disease annotations

A familial hyperlipidemia that has material basis in by homozygous, compound heterozygous, or heterozygous mutation in the APOE gene on chromosome 19q13.

Identifier: DOID:3145
Synonyms: apolipoprotein E, deficiency or defect of; carbohydrate induced hyperlipemia; Dysbetalipoproteinemia; DYSBETALIPOPROTEINEMIA DUE TO DEFECT IN APOLIPOPROTEIN E-d; Familial Dysbetalipoproteinemia; familial hypercholesterolaemia with hyperlipaemia
Parent terms: is a Apolipoprotein E, Deficiency or Defect of; is a Hyperlipoproteinemias
Evidence codes: IEA electronic annotation

Associated genes (1):
- apoe (apolipoprotein E): implicated via orthology, IEA based on APOE (Hsa)
